Disease: nemaline myopathy 2
Species: Mus musculus
Database: Rat Genome Database disease ontology annotations
Description: A nemaline myopathy that has material basis in homozygous or compound heterozygous mutation in the NEB gene on chromosome 2q23.
Identifier: DOID:0110928
Synonyms: congenital myopathy 2; NEM2; nemaline myopathy 2, autosomal recessive; nemaline myopathy caused by mutation in the nebulin gene; nemaline myopathy, NEB-related; nemaline myopathy type 2
Parent terms: is a autosomal recessive disease; is a nemaline myopathy
Evidence codes: IAGP association of genotype and phenotype; ISO sequence orthology

Genes annotated directly (4):
- Acta1 (actin alpha 1, skeletal muscle): ISO from ClinVar PMID:12921789
- Casr (calcium-sensing receptor): ISO from ClinVar PMID:25741868
- Neb (nebulin): IAGP from MouseDO; ISO from CTD; ISO from OMIM; 2 more
- Rif1 (replication timing regulatory factor 1): ISO from ClinVar PMID:28492532
